Organism: Gallus gallus
Source: miRDB v6.0
Method: targets predicted by MirTarget, scored from 50 to 100; a score above 80 is most likely real

Predicted targets, score 80 to 90 (35):
MTMR8, INPP5F, CYYR1, RBMS3, TCF20, RTN4RL1, NECAB3, PLAGL2, RB1CC1, NLN, TM9SF2L, ACADSB, ZNRF2, AvBD4, ADSS1, BLK, MBTD1, VRK3, TPRN, RIMS4, RASSF2, RAPGEF5, SREBF2, ANAPC10, RAD51B,
YTHDF3, NEK7, SLC35B1, ZMAT3, BRCA1, TRAPPC8, ANKRD28, RCL1, AMMECR1L, NPNT

Predicted targets, score 90 to 100 (15):
- ATP2B4 (ATPase plasma membrane Ca2+ transporting 4)
- ATP2C1 (ATPase secretory pathway Ca2+ transporting 1)
- BMPR1A (bone morphogenetic protein receptor type 1A)
- CA2 (carbonic anhydrase 2)
- DHRS3 (dehydrogenase/reductase 3)
- FOXP2 (forkhead box P2)
- GRID1 (glutamate ionotropic receptor delta type subunit 1)
- HHLA2 (HHLA2 member of B7 family)
- MYO16 (myosin XVI)
- PRKX (protein kinase cAMP-dependent catalytic subunit PRKX)
- RBMS1 (RNA binding motif single stranded interacting protein 1)
- SCN5A (sodium voltage-gated channel alpha subunit 5)
- SKP1 (S-phase kinase-associated protein 1)
- SLC26A5 (solute carrier family 26 member 5)
- ZBTB10 (zinc finger and BTB domain containing 10)

Transcript models since retired from RefSeq, score 80 or more (22):
XM_015282378, XM_015295366, XM_004937688, XM_015295367, XM_015282600, XM_015295360, XM_015296529, XM_015295365, XM_004937687, XM_015281443, XM_015297479, XM_015282329, XM_015281665, XM_015298876, XM_015285599, XM_015296531, XM_015296458, XM_015293332, XM_015281041, XM_015296530, XM_015283909, XM_015295361

microRNA: gga-miR-7470-3p
